# PD180165

Organism: Homo sapiens
Source: Probes & Drugs

Targets (4):
- ADORA1 (adenosine A1 receptor): cellular pActivity 8.81
- ADORA2A (adenosine A2a receptor): cellular pActivity 5.67
- ADORA2B (adenosine A2b receptor): cellular pActivity 5.32
- ADORA3 (adenosine A3 receptor): cellular pActivity 6.38
